# pancreatic intraductal papillary-mucinous neoplasm

Organism: Homo sapiens
Source: Rat Genome Database disease ontology annotations
Evidence codes: IAGP association of genotype and phenotype; IEP expression pattern

A pancreatic cancer that is characterized as a slow-growing epithelial neoplasm with ductal differentiation that arises from the exocrine pancreas and grows mostly within the pancreatic ducts.

Genes annotated directly (3):
- AKT1 (AKT serine/threonine kinase 1): IAGP PMID:24132918
- TP53 (tumor protein p53): IAGP PMID:28930868
- VEGFD (vascular endothelial growth factor D): IEP PMID:21410412

Identifier: DOID:7575
Synonyms: IPMN
Parent terms: is a malignant exocrine pancreas neoplasm
